Therapeutic Target Database, clinical trial target

Drugs by highest clinical status
Phase 1: AZD1390 (inhibitor); M3541 (inhibitor); AZD0156 (inhibitor)
Clinical trial: KU-60019 (inhibitor)
Investigative: CGK733 (inhibitor)

Function: Serine/threonine protein kinase which activates checkpoint signaling upon double strand breaks (DSBs), apoptosis and genotoxic stresses such as ionizing ultraviolet A light (UVA), thereby acting as a DNA damage sensor. Recognizes the substrate consensus sequence [ST]-Q. Phosphorylates 'Ser-139' of histone variant H2AX/H2AFX at double strand breaks (DSBs), thereby regulating DNA damage response mechanism. Also plays a role in pre-B cell allelic exclusion, a process leading to expression of a single immunoglobulin heavy chain allele to enforce clonality and monospecific recognition by the B-cell antigen receptor (BCR) expressed on individual B-lymphocytes. After the introduction of DNA breaks by the RAG complex on one immunoglobulin allele, acts by mediating a repositioning of the second allele to pericentromeric heterochromatin, preventing accessibility to the RAG complex and recombination of the second allele. Also involved in signal transduction and cell cycle control. May function as a tumor suppressor. Necessary for activation of ABL1 and SAPK. Phosphorylates DYRK2, CHEK2, p53/TP53, FANCD2, NFKBIA, BRCA1, CTIP, nibrin (NBN), TERF1, RAD9, UBQLN4 and DCLRE1C. May play a role in vesicle and/or protein transport. Could play a role in T-cell development, gonad and neurological function. Plays a role in replication-dependent histone mRNA degradation. Binds DNA ends. Phosphorylation of DYRK2 in nucleus in response to genotoxic stress prevents its MDM2-mediated ubiquitination and subsequent proteasome degradation. Phosphorylates ATF2 which stimulates its function in DNA damage response.
EC number: EC 2.7.11.1
Class: Kinase
Synonyms: Serine-protein kinase ATM; Ataxia telangiectasia mutated; A-T mutated
Gene: ATM
Target: ATM serine/threonine kinase (ATM)
